Organism: Mus musculus
Source: CellMarker 2.0
Tissue: Liver
Condition: normal

Marker genes (6):
- Acta2 (actin alpha 2, smooth muscle, aorta): reported as alphaSMA; experiment (PMID 24412384, 24657416)
- desmin: experiment (PMID 20618941, 24657416)
- Epimorphin: experiment (PMID 9753658)
- Glial fibrillary acidic protein: experiment (PMID 20618941)
- Igfbp3 (insulin-like growth factor binding protein 3): experiment (PMID 24358328)
- Synaptophysin: experiment (PMID 10595912)

Cell type: Ito cell (hepatic stellate cell), Liver
Cell Ontology: CL:0000632
Papers: A novel hepatic stellate (Ito) cell-derived protein, epimorphin, plays a key role in the late stages of liver regeneration. Biochemical and biophysical research communications 1998 (PMID 9753658) | Synaptophysin: A novel marker for human and rat hepatic stellate cells. The American journal of pathology 1999 (PMID 10595912) | Mouse model of carbon tetrachloride induced liver fibrosis: Histopathological changes and expression of CD133 and epidermal growth factor. BMC gastroenterology 2010 (PMID 20618941) | Gene expression profiling of early hepatic stellate cell activation reveals a role for Igfbp3 in cell migration. PloS one 2013 (PMID 24358328) | Hepatoprotective effects of berberine on liver fibrosis via activation of AMP-activated protein kinase. Life sciences 2014 (PMID 24412384) | Upregulation of cannabinoid receptor-1 and fibrotic activation of mouse hepatic stellate cells during Schistosoma J. infection: role of NADPH oxidase. Free radical biology & medicine 2014 (PMID 24657416)
